# protein polyglycylation

Organism: Mus musculus
Source: Gene Ontology annotations
Aspect: biological process
Evidence codes: IDA direct assay; IMP mutant phenotype

The addition of glycyl units covalently bound to the gamma carboxyl group peptidyl-glutamic acid.

Genes annotated directly (2):
- Ttll10 (tubulin tyrosine ligase-like family, member 10): involved in, IDA PMID:19524510
- Ttll3 (tubulin tyrosine ligase-like family, member 3): involved in, IDA PMID:19524510; IDA PMID:23897886; IMP PMID:25180231

Identifier: GO:0018094
Parent terms: is a peptidyl-glutamic acid modification
